Organism: Homo sapiens
Source: Probes & Drugs

Targets (10):
- CYP1A2 (cytochrome P450 family 1 subfamily A member 2): biochemical pActivity 7.89
- CYP2C19 (cytochrome P450 family 2 subfamily C member 19): biochemical pActivity 5.0
- CYP2C9 (cytochrome P450 family 2 subfamily C member 9): biochemical pActivity 8.2
- CYP2D6 (cytochrome P450 family 2 subfamily D member 6 (gene/pseudogene)): biochemical pActivity 5.73
- CYP3A4 (cytochrome P450 family 3 subfamily A member 4): biochemical pActivity 5.4
- HTR2A (5-hydroxytryptamine receptor 2A): antagonist; biochemical pActivity 6.3; cellular pActivity 6.4
- HTR2B (5-hydroxytryptamine receptor 2B): antagonist; biochemical pActivity 8.6; cellular pActivity 7.9
- HTR2C (5-hydroxytryptamine receptor 2C): antagonist; biochemical pActivity 8.7; cellular pActivity 8.6
- LEF: biochemical pActivity 4.9
- MAPT (microtubule associated protein tau): biochemical pActivity 5.9

Compound: SB 221284
